# negative regulation of DNA biosynthetic process

Organism: Mus musculus
Source: Gene Ontology annotations
Aspect: biological process
Evidence codes: IEA electronic annotation; IMP mutant phenotype; ISO sequence orthology

Any process that stops, prevents or reduces the frequency, rate or extent of DNA biosynthetic process.

Genes annotated directly (3):
- Dnajc2 (DnaJ heat shock protein family (Hsp40) member C2): acts upstream of or within, IMP PMID:7559602
- Dusp1 (dual specificity phosphatase 1): involved in, ISO; IEA
- Nppc (natriuretic peptide type C): involved in, ISO; IEA

Genes annotated directly: involved in, IEA; ISO (4):
- Ankrd1 (ankyrin repeat domain 1)
- Cdkn1a (cyclin dependent kinase inhibitor 1A)
- Dach1 (dachshund family transcription factor 1)
- Niban2 (niban apoptosis regulator 2)

Genes annotated directly: involved in, ISO (7):
Adipoq Gja1 Ahr Kcnk2 Trp53 Rgn Chek1

Further genes annotated to more specific terms (19):
Tinf2, Terf1, Nat10, Dcp2, Pot1a, Hnrnpa1, Pot1b, Acd, Hnrnpu, Pml, Exosc10, Terf2, Pinx1, Ten1, Ctc1, Stn1, Tent4b, Pif1, Gnl3l

Identifier: GO:2000279
Synonyms: negative regulation of DNA anabolism; negative regulation of DNA biosynthesis; negative regulation of DNA formation; negative regulation of DNA synthesis
Parent terms: is a negative regulation of macromolecule biosynthetic process; is a negative regulation of DNA metabolic process; is a regulation of DNA biosynthetic process
Regulates: negatively regulates DNA biosynthetic process
Child terms with annotated genes: negative regulation of telomere maintenance via telomerase (20)
